Organism: Caenorhabditis elegans
Source: WormEnrichr library Phenotypes WormBase 2018
Set type: genes associated with a phenotype

Genes (11):
- pop-1 (Protein pop-1)
- lat-1 (Latrophilin-like protein 1)
- mex-1 (C3H1-type domain-containing protein)
- unc-3 (Transcription factor unc-3)
- lit-1 (Serine/threonine kinase NLK)
- skn-1 (BZIP domain-containing protein;Protein skinhead-1)
- apx-1 (Anterior pharynx in excess protein 1;Delta-like protein;EGF-like domain-containing protein)
- lsy-25
- glp-1 (glp-1/Notch intracellular domain)
- apr-1 (Adenomatous polyposis coli protein;Adenomatous polyposis coli protein-related protein 1)
- mex-3 (Growth-regulating factor;K Homology domain-containing protein)

Set: AB lineage variant WBPhenotype:0000097
